GO term: diamine N-acetyltransferase activity
Species: Rattus norvegicus
Database: Gene Ontology annotations
Description: Catalysis of the reaction: an alkane-alpha,omega-diamine + acetyl-CoA = an N-acetylalkane-alpha,omega-diamine + CoA + H+.
Identifier: GO:0004145
Synonyms: diamine acetyltransferase activity
Parent terms: is a N-acetyltransferase activity
Aspect: molecular function
Evidence codes: IBA biological aspect of ancestor; IEA electronic annotation; ISO sequence orthology

Genes annotated directly (3):
- Sat1 (spermidine/spermine N1-acetyl transferase 1): enables, IEA; ISO
- Satl1 (spermidine/spermine N1-acetyl transferase-like 1): enables, IBA; IEA
- Sat2 (spermidine/spermine N1-acetyltransferase family member 2): enables, ISO

Shown not to apply (1):
- Sat2 : enables, ISO
